Gene list: JUN-21703547-K562-HUMAN
Species: Homo sapiens
Database: Harmonizome dataset ChEA Transcription Factor Binding Site Profiles
Study: PMID:21703547
Set type: transcription factor binding site profile
Association: gene-transcription factor binding site profile associations from low-throughput or high-throughput transcription factor functional studies
Measurement: association by data aggregation

Genes (1491):
ABCB1, ABCB4, ABCB5, ABCC10, ABCD1, ABHD12B, ABHD13, ABHD3, ABHD4, ABLIM2, ACBD6, ACER1, ACKR3, ACOX3, ACP6, ACSBG2, ACTA2, ACTR2, ADAD1, ADAM12, ADAM23, ADAM30, ADAMTS1, ADAMTS12, ADAMTS18,
ADAMTS2, ADAMTS5, ADARB2, ADAT1, ADCY2, ADCY8, ADCYAP1R1, ADD3, ADGRD1, ADGRF1, ADGRF2P, ADGRF5, ADI1, ADK, ADM, AFAP1, AFF2, AGA, AGER, AGK, AGPS, AGT, AGTPBP1, AHI1, AKAP13,
AKAP4, AKAP7, AKIRIN1, AKR1B1, AKTIP, ALDH1B1, ALDH8A1, ALDH9A1, ALG10, ALG10B, ALK, ALPK2, AMPD3, AMT, AMY1B, AMY1C, AMZ1, ANGPTL1, ANKRD10, ANKRD30B, ANO2, ANTXR2, ANXA10, AP1S1, AP3M1,
AP4S1, APBA2, APCDD1, APEH, APOA5, APOH, APOLD1, AQP1, ARF6, ARG1, ARHGAP10, ARHGAP24, ARHGAP28, ARHGEF1, ARL14EP, ARL6IP6, ARSI, ARSJ, ARV1, ARVCF, ASAP1, ASB3, ASIC2, ASTN2, ATCAY,
ATF7IP2, ATL1, ATMIN, ATP1A3, ATP23, ATP5F1C, ATP6V1C2, ATP6V1E1, ATP6V1E2, ATP8A2, ATP8B1, AUTS2, AXIN2, AZU1, B3GALT5, B3GALT5-AS1, B3GAT2, B3GNT3, B4GALNT3, BACE2, BAIAP2L1, BANP, BARX1, BASP1, BCAP31,
BCCIP, BCL2L13, BCL3, BCL6, BCL9, BCLAF1, BCLAF3, BCO1, BDP1, BID, BLVRA, BMAL2, BMP15, BMP2K, BMP3, BMP8A, BMS1, BRAF, BRAT1, BRI3, BRINP1, BRINP3, BRK1, BSN, BTBD9,
BUD13, C10orf90, C15orf32, C1D, C1orf198, C1orf21, C21orf91, C2orf66, C4orf36, C5orf15, C7orf25, C7orf33, C9, C9orf153, CA10, CACNG1, CACNG4, CACNG5, CADM1, CALN1, CAMK1D, CAMK2A, CAMP, CANX, CAPN13,
CAPN2, CAPN9, CAPS, CARTPT, CATSPERB, CAVIN2, CBLC, CBR4, CCDC14, CCDC167, CCDC185, CCDC3, CCDC38, CCDC68, CCDC77, CCDC88A, CCDC91, CCL11, CCL2, CCL7, CCNB3, CCND1, CCNL1, CCR7, CCT8L2,
CD109, CD180, CD2AP, CD44, CD52, CD74, CD9, CDC123, CDC20B, CDC25A, CDC42EP3, CDC45, CDC50A, CDCA7L, CDH10, CDH12, CDH18, CDH6, CDH9, CDK12, CDK13, CDK8, CDKN1A, CDKN1B, CDKN2C,
CDS1, CDS2, CDX1, CDYL2, CEBPD, CELF2, CELF4, CELSR1, CENPN, CEP112, CEP170, CEP70, CERK, CERS1, CFAP36, CFAP58, CGA, CHAC2, CHCHD2, CHCHD3, CHD1L, CHMP1B, CHODL, CHRFAM7A, CHRM3,
CHST12, CIITA, CILK1, CLCN5, CLDN1, CLDN18, CLDN5, CLDND1, CLIP4, CLUH, CMC2, CMIP, CMTR1, CNBD1, CNIH3, CNIH4, CNKSR2, CNNM1, CNTN3, CNTNAP2, CNTNAP4, COA1, COCH, COL12A1, COL22A1,
COL4A1, COL4A2, COL6A3, COLEC10, COLEC12, COLGALT1, COMP, COMT, COPE, COPS8, COX11, COX7A2, COXFA4, CPE, CPEB4, CPLANE2, CPLX1, CPNE5, CPNE8, CPO, CPT1A, CREB1, CRIM1, CRLF1, CRTC1,
CRYBG2, CSPG5, CSRP2, CTAGE1, CTDSP2, CTHRC1, CTNNA2, CUL1, CYBA, CYP1B1, CYRIB, CYYR1, DAB2, DAG1, DAOA, DAPK1, DAPK3, DAZL, DCAF10, DCAF13, DCAF16, DCAF4L2, DCLK2, DCSTAMP, DCT,
DCTD, DDX49, DEDD2, DEFB110, DEFB112, DEFB113, DEFB115, DEFB116, DEGS1, DEK, DEPDC1B, DET1, DEXI, DGCR8, DGKK, DGKQ, DGLUCY, DHDDS, DHX29, DHX30, DHX32, DIAPH3, DIO3, DIP, DLEU7,
DLK2, DNAH11, DNAH7, DNAJC6, DOCK1, DPPA5, DPYS, DPYSL3, DRC11, DRD1, DROSHA, DSCAM, DSCR10, DSCR4, DSCR8, DUSP13B, DUSP29, DUSP5, DYNC1H1, DYNLRB2, DYNLT5, DYRK1A, DZIP1L, E2F3, E2F7,
ECHDC3, EDEM3, EDNRA, EEA1, EEF1A1, EEF2, EFHB, EFHC2, EFNA5, EFNB2, EHD3, EIF1AX, EIF2AK3, EIPR1, ELAVL4, ELOVL5, ELOVL7, ELP2, ELP6, EMC3, EMP2, ENAH, EOGT, EOLA1, EPAS1,
EPB41L2, EPS15, EPS8L1, ERC1, ERCC8, ERGIC2, ERLEC1, ERVMER61-1, ESCO1, ESM1, ESYT3, ETAA1, ETFDH, ETS1, EXO1, EXOC4, EXOSC3, EXT1, EZH2, F9, FAF1, FAIM, FAM120A, FAM124A, FAM135B,
FAM182A, FAM20B, FAM221A, FAM27E5, FAM3B, FAM50B, FAM78B, FAM89A, FANCD2, FANCD2OS, FANK1, FAR2, FARP1, FAS, FASLG, FASTKD2, FASTKD3, FBXL14, FBXL17, FBXL20, FBXO28, FBXO31, FBXO42, FBXO9, FBXW12,
FBXW7, FCAR, FCGR1BP, FCHO1, FER, FEZ2, FGF13, FGF18, FGF19, FGF5, FHL3, FHOD3, FKTN, FLI1, FLJ16124, FLJ40288, FLJ41170, FLJ45743, FLJ46010, FMN2, FMNL2, FMO5, FMR1, FMR1NB, FNDC8,
FNTA, FOLH1, FOXC2, FOXG1, FOXL1, FOXL2, FSHB, FSHR, FSTL4, FSTL5, FYB1, FZD10, G2E3, GAB2, GAB4, GABRA5, GABRB3, GABRG3, GABRP, GAGE1, GAK, GALNT13, GALNT14, GALNT17, GAN,
GAPT, GAS1, GATA3, GATA6, GATB, GCM1, GDAP2, GDF1, GGTLC2, GHRHR, GJA10, GJA5, GJA8, GJB7, GJC1, GK2, GLCCI1, GLI3, GLIS3, GLO1, GLT1D1, GNA12, GNAL, GNAZ, GOLGA8G,
GOLM1, GOT1, GP1BB, GP6, GPC3, GPC4, GPC5, GPC6, GPD2, GPHRA, GPR101, GPR12, GPR151, GPR19, GPR34, GPR37, GPR39, GPR68, GPR82, GPX5, GREB1L, GREM2, GRIK5, GRIN2A, GRM6,
GSDMC, GSDME, GSG1L, GSTA3, GSTA4, GSTA5, GSTP1, GTF3C1, GTF3C3, GUSBP4, GZMA, GZMK, HAO2, HBA1, HBA2, HBM, HBQ1, HBS1L, HBZ, HECW1, HECW2, HEMK2, HERC2, HEY1, HEYL,
HNF4G, HNRNPD, HNRNPDL, HNRNPH1, HNRNPK, HOMER3, HOOK3, HOXD1, HOXD3, HPCAL1, HRH2, HS6ST2, HSD17B2, HSP90AA1, HSP90AA2P, HSPA4, HSPB8, HTR1B, HTR1E, HTRA3, HYAL4, HYCC1, ICA1, ID2, ID4,
IDH3G, IDI1, IDI2-AS1, IDS, IDUA, IER5, IFIT1, IFIT1B, IFIT5, IGFBP4, IGFBPL1, IGHMBP2, IL17C, IL17RA, IL2, IL20RB, IL21R, IL4R, IL6, IL7, IMPDH1, IMPG1, ING1, INHBA, INPP5B,
INSL3, IPO5, IQCE, IRAK1BP1, IRX3, IRX5, IRX6, ISCA1, ITGA2, ITGB5, ITIH2, ITPRID1, JAK3, JAKMIP1, JAKMIP2, JAM2, KALRN, KARS1, KAT2B, KAT6B, KATNIP, KBTBD8, KCNA4, KCNA5, KCNAB1,
KCNC4, KCNF1, KCNH8, KCNIP1, KCNIP4, KCNJ12, KCNJ3, KCNJ6, KCNK9, KCNMB1, KCNQ3, KCNQ5, KCNRG, KCNV2, KCTD21, KDM1B, KHDC1, KHDC3L, KHDRBS2, KHDRBS3, KIAA1328, KIDINS220, KIF18A, KIF20B, KIF21A,
KIF2B, KIN, KLF14, KLF4, KLF7, KLHDC2, KLHL2, KLHL22, KLHL25, KLHL26, KLHL42, KLK10, KNL1, KRT222, KSR1, L3MBTL3, L3MBTL4, LAMA1, LAMTOR5, LBH, LBR, LCLAT1, LCORL, LEP, LEPR,
LEPROT, LFNG, LGALS9, LGSN, LHCGR, LHX4, LIG4, LIN28A, LINC00299, LINC02912, LINC03124, LMBR1, LOC284009, LOC338797, LOC389199, LOC401052, LOC401296, LOC401357, LOC401410, LOC402715, LOC440570, LOC642980, LOX, LOXL4, LPP,
LRATD2, LRBA, LRGUK, LRIG1, LRIG3, LRP10, LRRC4, LRRC73, LRRFIP1, LRRTM1, LTBP1, LTBP3, LTC4S, LTN1, LTO1, LYPD1, MAB21L2, MACF1, MACIR, MAD1L1, MAF, MAL, MALT1, MAML1, MAN2B2,
MAOA, MAOB, MAP1B, MAP1LC3B, MAP1LC3C, MAP1S, MAP2K3, MAP4K5, MAPK1, MAPK10, MATK, MBNL2, MCCC2, MCF2, MCM10, MCOLN1, MDGA1, MDH1B, MED1, MED15, MED21, MED27, MED30, MEIS1, MEP1A,
METAP2, METTL15, METTL16, MGAT4B, MIB1, MISP, MKLN1, MLLT1, MLPH, MMP14, MMP16, MNT, MOCOS, MOCS2, MON1B, MPLKIP, MR1, MRFAP1, MRGPRD, MRGPRF, MRM2, MRPL21, MRPL32, MRPL39, MRPL42,
MRPL46, MRPL52, MRPS11, MRPS27, MRPS33, MRPS35, MSMO1, MST1, MSX2, MTCL1, MTFR2, MTHFSD, MTIF2, MTO1, MTRR, MTX2, MVD, MXI1, MYB, MYC, MYCBP, MYEOV, MYF6, MYLK, MYO10,
MYO6, MYT1L, NAA35, NABP1, NADK2, NAPG, NARS1, NARS2, NAV3, NBN, NBPF10, NBPF4, NCAM2, NCAPG, NCK1, NCOR1P1, NCR1, NDP, NDST3, NDST4, NDUFS5, NDUFV1, NDUFV2, NECAP2, NEDD4L,
NEIL3, NEMF, NEUROD2, NEUROD6, NFE2L2, NHLRC1, NIBAN1, NIBAN3, NICN1, NIN, NINJ2, NIPAL1, NIPBL, NKIRAS1, NKX2-3, NKX6-1, NLE1, NLRP2, NLRP7, NME6, NMRK2, NOL10, NOM1, NOTCH2, NPM1,
NPR3, NPRL3, NPTX2, NPY, NPY1R, NR3C2, NR4A2, NRXN1, NSG2, NSMCE2, NSMCE3, NT5E, NTF3, NTN4, NTNG1, NTNG2, NTRK2, NTRK3, NUBP1, NUDT1, NUDT10, NUDT12, NUDT4, NUDT5, NUDT8,
NUP155, NVL, NXPE2, NXPE4, NXPH1, OCA2, OCIAD1, ODC1, OGFRL1, OLFM4, OPTN, OR11H1, OR2B3, OR2W1, OR4A47, OR4A5, OR4C12, OR4C13, OR4C3, OR5H2, OR5K1, OR5K2, OR5K3, OR5K4, OSBPL3,
OSBPL8, OSBPL9, OSGIN2, OVCH1, OXA1L, OXGR1, OXNAD1, P3H2, PABPC4, PACRGL, PAFAH1B1, PAGE1, PAGE4, PALLD, PALM, PALS2, PANK1, PAPPA, PAQR3, PAWR, PCDH17, PCDH20, PCDH9, PCGF3, PCNA,
PCP2, PCP4, PDE4B, PDE4D, PDE7B, PDGFRB, PDIA4, PDIA6, PDZRN3, PEBP1, PEX2, PEX26, PFKP, PGAP1, PHF14, PHF2, PHF6, PHIP, PHKG1, PI4KA, PIAS4, PIEZO2, PIK3C3, PIK3CB, PIK3R1,
PIWIL1, PKD1L2, PKIA, PKP2, PLA2G4A, PLAC4, PLAU, PLCG2, PLCL2, PLD5, PLEKHF1, PLEKHG6, PLK2, PLXNA4, PLXNB1, PLXNB3, PNCK, PNPLA6, PNPT1, PODXL, POGK, POP4, POT1, POTEA, POU2F2,
POU3F1, POU4F2, POU4F3, PP2D1, PPFIBP1, PPID, PPIL2, PPIP5K2, PPM1F, PPP1R12A, PPP1R17, PPP1R1B, PPP2R2B, PPP2R2C, PPP2R5C, PPP4R2, PPP4R3A, PPP4R3B, PRAME, PRC1, PRCP, PRDM8, PRDM9, PRG2, PRIM2,
PRKAA1, PRKCA, PRKCE, PRKD1, PRKD3, PRKDC, PRKG2, PRLH, PRMT6, PRND, PRNT, PROSER2, PRP4K, PRRT3, PRSS12, PRSS48, PSMA2, PSMG3, PTBP1, PTCD2, PTGER4, PTGS2, PTHLH, PTP4A1, PTPDC1,
PTPN13, PTPN23, PTPRM, PTX3, PUM3, PXDC1, PXDN, PYGL, QPCT, QSOX1, RAB12, RAB17, RAB1A, RAB20, RAB23, RAB27B, RAB31, RAB36, RAB3C, RAB5A, RABAC1, RAD23B, RAD51D, RAD52, RALGPS2,
RAMP1, RAN, RANBP1, RANBP17, RANBP3, RANBP3L, RAP1GAP2, RAP2A, RAPGEF1, RASGEF1B, RASGRP3, RASSF2, RAX2, RBBP8, RBL2, RBM15, RBM28, RBM33, RBMX, RDH13, REG1A, REG1B, REG3A, REP15, RET,
RFTN1, RFX2, RFX3, RGS18, RGS21, RGS9, RHBDL2, RHOQ, RIMBP2, RIMS1, RIMS2, RIPK2, RIT2, RMDN2, RMI1, RNASEH2B, RNF11, RNF113B, RNF123, RNF141, RNF144A, RNF144B, RNF2, RNF32, RNF6,
ROBO1, ROBO2, ROCK1, ROPN1, RPA3, RPIA, RPL15, RPL7P35, RPRM, RPS27A, RPS3A, RPS6KA3, RPS6KA5, RRAGC, RRM2, RSAD2, RSPH14, RUFY1, RUNDC3B, RWDD2B, RXFP3, RYR2, S100P, SAMD12, SAMD3,
SATB1, SAV1, SAXO5, SBDS, SBF2, SBK1, SCAND3, SCAP, SCARF2, SCFD1, SCLY, SCYL1, SDCCAG8, SEC24D, SEC61A2, SEMA5A, SENP6, SEPTIN5, SERPIND1, SERPINE1, SETX, SF3A3, SFSWAP, SFXN1, SGIP1,
SGO1, SGSM2, SH3D19, SH3TC1, SHB, SHH, SHISA2, SHQ1, SHROOM4, SIX3, SKP1, SLC10A4, SLC10A6, SLC10A7, SLC15A4, SLC16A12, SLC16A4, SLC16A7, SLC17A5, SLC1A3, SLC22A23, SLC23A2, SLC25A24, SLC25A32, SLC25A40,
SLC25A45, SLC25A51, SLC26A1, SLC28A3, SLC30A5, SLC30A8, SLC35B4, SLC35G2, SLC35G6, SLC39A10, SLC39A6, SLC6A17, SLC6A7, SLC6A8, SLC71A2, SLC7A7, SLCO3A1, SLFN11, SLFN5, SLIT2, SLITRK1, SLITRK2, SLITRK5, SLITRK6, SMARCA2,
SMARCC1, SMARCE1, SMPX, SNCAIP, SND1, SND1-IT1, SNRPD1, SNRPF, SNX14, SNX2, SNX24, SNX8, SORCS1, SORCS2, SORCS3, SOX14, SP4, SP8, SPACA3, SPAG17, SPAM1, SPATA21, SPOCK3, SPRED2, SPRYD7,
SQSTM1, SRBD1, SREK1, SRFBP1, SRP9, SRPK3, SRRM4, SSBP1, SSR3, ST3GAL1, ST8SIA2, ST8SIA3, STAC2, STARD3, STK17A, STK17B, STK31, STK32A, STK38L, STMN2, STRN3, STX2, STX6, STXBP2, SUB1,
SUCLG1, SUCLG2, SUDS3, SUGCT, SV2B, SWAP70, SWT1, SYNCRIP, SYT1, SYT10, SYT4, SZRD1, TADA1, TAFA1, TAFA2, TAFA4, TAFA5, TAL2, TANGO2, TAOK3, TARS1, TAS2R1, TAS2R3, TBC1D22A, TBC1D5,
TBX1, TBX15, TC2N, TCERG1, TCF4, TCF7, TCOF1, TDRD3, TEC, TEKT4, TERF2IP, TEX35, TFAP2B, TFAP2D, TFDP3, TGDS, THOC1, TIPARP, TJAP1, TJP1, TLL1, TLR4, TLX3, TMCO1, TMEFF2,
TMEM106B, TMEM121B, TMEM130, TMEM132B, TMEM132D, TMEM154, TMEM175, TMEM184C, TMEM200A, TMEM230, TMEM248, TMEM38B, TMEM59L, TMEM98, TMF1, TMPRSS15, TMTC1, TNC, TNFRSF11B, TNFRSF1A, TNFRSF21, TNFSF13B, TNS4, TOM1L1, TOMM7,
TOP2A, TOP3B, TP53, TP53BP2, TP53TG3, TP63, TPCN2, TPGS2, TPK1, TPMT, TPO, TPRG1, TRAM1L1, TRAPPC12, TRIB1, TRIM13, TRIM27, TRIM32, TRIM9, TRMT1L, TRMT2A, TRRAP, TSLIG3A, TTC13, TTC29,
TTC33, TTF1, TTYH3, TUBA8, TUBB2A, TUBB2B, TUT7, TXK, TXNDC2, TXNL1, TXNRD2, TYW1, UBE2E1, UBE2E2, UBE2F, UBE2N, UBL4B, UBXN11, UCK1, UCK2, UFD1, UGT8, ULK4P2, UMPS, UNC45B,
UNG, UPF1, UQCRFS1, USP12, USP14, USP15, USP18, USP26, USP44, UTP11, UTP18, VAPA, VAV3, VCL, VCPKMT, VDAC1, VEGFC, VEPH1, VGF, VLDLR, VMAC, VPREB1, VPS26C, VPS33B, VWF,
WARS2, WASF3, WASHC5, WASL, WDFY3, WDR20, WDR26, WDR3, WDR37, WDR64, WDR7, WDR70, WEE1, WFS1, WNK1, WRAP53, WSB1, WSB2, WWC2, XAB2, XKR3, XPNPEP1, XPO6, XPR1, YIPF3,
YPEL1, YPEL5, ZAR1, ZC2HC1A, ZC3H18, ZCCHC10, ZCCHC14, ZDHHC17, ZFAND3, ZFAT, ZFHX4, ZFPM1, ZIC3, ZNF107, ZNF138, ZNF143, ZNF169, ZNF254, ZNF267, ZNF280A, ZNF311, ZNF318, ZNF337, ZNF33A, ZNF33B,
ZNF354C, ZNF358, ZNF37A, ZNF385D, ZNF425, ZNF462, ZNF474, ZNF519, ZNF532, ZNF574, ZNF589, ZNF680, ZNF683, ZNF786, ZP4, ZPR1
